Relations of Homo sapiens KLK7 in curated interaction databases, through Pathway Commons

KLK7 interacts with ADSS2 (BioGRID) [PMID 33961781]; ALDH3A1 (BioGRID) [PMID 33961781]; APIP (BioGRID) [PMID 33961781]; APP (BioGRID) [PMID 21832049]; ATP6AP2 (BioGRID) [PMID 33961781]; BAG4 (IntAct/BioGRID) [PMID 25640309]; C18orf21 (BioGRID) [PMID 33961781]; C1orf35 (BioGRID) [PMID 33961781]; CA8 (IntAct/BioGRID) [PMID 26186194, 28514442, 33961781]; CCNC (BioGRID) [PMID 33961781]; CCND1 (IntAct/BioGRID) [PMID 25640309]; CCR1 (BioGRID) [PMID 33961781]; CDK15 (IntAct/BioGRID) [PMID 28514442, 33961781]; CDSN (BioGRID) [PMID 15140227]; CHEK2 (IntAct/BioGRID) [PMID 25640309]; CHST10 (BioGRID) [PMID 33961781]; DTL (BioGRID) [PMID 33961781]; E2F6 (BioGRID) [PMID 33961781]; EHBP1 (BioGRID) [PMID 33961781]; EPHX4 (BioGRID) [PMID 33961781]; FANCD2 (BioGRID) [PMID 31180492]; FCF1 (IntAct/BioGRID) [PMID 28514442, 33961781]; FTH1 (IntAct/BioGRID) [PMID 28514442, 33961781]; GABPA (BioGRID) [PMID 33961781]; GALNT9 (BioGRID) [PMID 33961781].
KLK7 interacts with GMCL1 (IntAct/BioGRID) [PMID 26186194, 28514442, 33961781]; HEY2 (BioGRID) [PMID 33961781]; IFNA4 (BioGRID) [PMID 33961781]; KIR3DS1 (IntAct/BioGRID) [PMID 26186194, 28514442, 33961781]; KLHL11 (BioGRID) [PMID 33961781]; LRRC10 (BioGRID) [PMID 33961781]; MBNL1 (BioGRID) [PMID 33961781]; MTAP (BioGRID) [PMID 33961781]; MYCBPAP (BioGRID) [PMID 33961781]; PCOLCE2 (BioGRID) [PMID 33961781]; PHF11 (BioGRID) [PMID 33961781]; PHF8 (BioGRID) [PMID 33961781]; PI4KA (IntAct/BioGRID) [PMID 28514442]; PI4KAP1 (BioGRID) [PMID 33961781]; PIGT (BioGRID) [PMID 33961781]; PINK1 (BioGRID) [PMID 33961781]; PLCZ1 (IntAct/BioGRID) [PMID 26186194, 28514442, 33961781]; PLK2 (BioGRID) [PMID 26186194]; PRNP (BioGRID) [PMID 36543142]; PRSS16 (BioGRID) [PMID 33961781]; PSAP (IntAct) [PMID 24872419]; PTDSS1 (BioGRID) [PMID 33961781]; PTPN1 (IntAct/BioGRID) [PMID 25640309]; PTPRJ (IntAct/BioGRID) [PMID 25640309]; RPS19BP1 (BioGRID) [PMID 33961781].
KLK7 interacts with SCGB1D1 (BioGRID) [PMID 33961781]; SFR1 (BioGRID) [PMID 33961781]; SLC25A6 (BioGRID) [PMID 33961781]; SSUH2 (BioGRID) [PMID 33961781]; ST6GALNAC6 (BioGRID) [PMID 33961781]; ST8SIA1 (BioGRID) [PMID 33961781]; STK11 (IntAct/BioGRID) [PMID 25640309]; STX17 (BioGRID) [PMID 33961781]; TBC1D22B (IntAct/BioGRID) [PMID 28514442, 33961781]; TGFB1 (IntAct/BioGRID) [PMID 25640309]; TNFAIP3 (BioGRID) [PMID 33961781]; TOMM6 (BioGRID) [PMID 33961781]; TOX4 (IntAct/BioGRID) [PMID 28514442]; TRIM41 (BioGRID) [PMID 33961781]; UBAC2 (IntAct/BioGRID) [PMID 26186194, 28514442]; UBE2J2 (BioGRID) [PMID 33961781]; UBE3A (BioGRID) [PMID 33961781]; VAV1 (IntAct/BioGRID) [PMID 28514442, 33961781]; VNN2 (IntAct/BioGRID) [PMID 28514442, 33961781]; WT1 (IntAct/BioGRID) [PMID 25640309]; ZC3HC1 (BioGRID) [PMID 33961781]; ZDHHC19 (BioGRID) [PMID 33961781]; ZIC1 (IntAct/BioGRID) [PMID 28514442]; ZNF154 (BioGRID) [PMID 33961781].